Compounds and their targets, Probes & Drugs
Organism: Homo sapiens

WAY-384489: MAPT (biochemical pActivity 5.05); ALDH1A1 (biochemical pActivity 4.4)
PD232948: MAPT (biochemical pActivity 5.05); AMPC (biochemical pActivity 5.6)
PD229290: MAPT (biochemical pActivity 5.05); FTL (biochemical pActivity 4.45)
PD233075: MAPT (biochemical pActivity 5.05); GAA (biochemical pActivity 4.8)
PD228312: MAPT (biochemical pActivity 5.05); LMNA (biochemical pActivity 4.45)
PD231007: MAPT (biochemical pActivity 5.05); LMNA (biochemical pActivity 5.6); TP53 (biochemical pActivity 7.3)
PD227302: MAPT (biochemical pActivity 5.05); MAPK1 (biochemical pActivity 4.95); RORC (biochemical pActivity 5.5)
METYROSINE: MAPT (biochemical pActivity 5.05); MAPK1 (biochemical pActivity 5.0); NFKB1 (biochemical pActivity 8.55)
MCU-i11: MAPT (biochemical pActivity 5.05); MICU1 (inhibitor)
PD230134: MAPT (biochemical pActivity 5.05); RORC (biochemical pActivity 4.8); ALDH1A1 (biochemical pActivity 4.5)
PD228615: MAPT (biochemical pActivity 5.05); RORC (biochemical pActivity 5.25); GAA (biochemical pActivity 6.1)
PD233293: MAPT (biochemical pActivity 5.05); TGR (biochemical pActivity 4.7)
PD228245: MAPT (biochemical pActivity 5.05); TP53 (biochemical pActivity 4.5)
PD227672: MAPT (biochemical pActivity 5.05); TP53 (biochemical pActivity 6.72)
PD227967: MAPT (biochemical pActivity 5.07); FTL (biochemical pActivity 4.95); LMNA (biochemical pActivity 8.1)
PD233528: MAPT (biochemical pActivity 5.08)
PD226091: MAPT (biochemical pActivity 5.08); LMNA (biochemical pActivity 5.15)
PD228694: MAPT (biochemical pActivity 5.08); POLB (biochemical pActivity 5.6)
PD230557: MAPT (biochemical pActivity 5.08); RXFP1 (biochemical pActivity 4.5)
WAY-330376: MAPT (biochemical pActivity 5.1)
PD227171: MAPT (biochemical pActivity 5.1)
PD228524: MAPT (biochemical pActivity 5.1)
PD228526: MAPT (biochemical pActivity 5.1)
PD230143: MAPT (biochemical pActivity 5.1)
PD231130: MAPT (biochemical pActivity 5.1)
PD233640: MAPT (biochemical pActivity 5.1)
PD233760: MAPT (biochemical pActivity 5.1)
PD230911: MAPT (biochemical pActivity 5.1); FTL (biochemical pActivity 4.8)
WAY-298530: MAPT (biochemical pActivity 5.1); GAA (biochemical pActivity 4.3); KDM4E (biochemical pActivity 4.45)
PD228392: MAPT (biochemical pActivity 5.1); GAA (biochemical pActivity 4.7); PKM (biochemical pActivity 5.55)
PD226875: MAPT (biochemical pActivity 5.1); L3MBTL1 (biochemical pActivity 5.55)
PD228746: MAPT (biochemical pActivity 5.1); LMNA (biochemical pActivity 7.7); FTL (biochemical pActivity 5.7)
PD227390: MAPT (biochemical pActivity 5.1); RORC (biochemical pActivity 5.48)
PD230958: MAPT (biochemical pActivity 5.1); THRB (biochemical pActivity 4.95)
PD226619: MAPT (biochemical pActivity 5.1); TP53 (biochemical pActivity 4.7)
PD233043: MAPT (biochemical pActivity 5.1); TP53 (biochemical pActivity 4.7); POLB (biochemical pActivity 6.1)
PD227252: MAPT (biochemical pActivity 5.12)
WAY-311811: MAPT (biochemical pActivity 5.12); GAA (biochemical pActivity 4.8)
PD229561: MAPT (biochemical pActivity 5.12); IMPA1 (biochemical pActivity 6.6)
PD227577: MAPT (biochemical pActivity 5.12); LMNA (biochemical pActivity 4.8); TP53 (biochemical pActivity 4.88)
